# L-tyrosine transmembrane transporter activity

Organism: Candida dubliniensis CD36
Source: Gene Ontology annotations
Aspect: molecular function
Evidence codes: IEA electronic annotation

Enables the transfer of L-tyrosine from one side of a membrane to the other. L-tyrosine is 2-amino-3-(4-hydroxyphenyl)propanoic acid.

Genes annotated directly (1):
- CD36_64604 (aspartate/glutamate transporter): enables, IEA

Identifier: GO:0005302
Synonyms: L-tyrosine permease activity
Parent terms: is a aromatic amino acid transmembrane transporter activity; is a L-amino acid transmembrane transporter activity
